# SDQL(WBbt:0004993)

Organism: Caenorhabditis elegans
Source: WormEnrichr library Anatomic Associations WormBase 2018
Set type: genes associated with an anatomical structure

Genes (33):
- acr-2 (Acetylcholine receptor subunit beta-type acr-2)
- ani-1 (Anillin-like protein 1)
- ast-1 (Transcription factor ast-1)
- cam-1 (Tyrosine-protein kinase receptor cam-1)
- ceh-20 (Homeobox protein ceh-20)
- ceh-43 (Homeobox domain-containing protein;Homeobox protein ceh-43)
- cho-1 (High-affinity choline transporter 1)
- dyc-1 (Dystrophin-like protein 1)
- egl-21 (Carboxypeptidase E)
- egl-6 (G-protein coupled receptors family 1 profile domain-containing protein)
- flp-12 (FMRF-Like Peptide)
- fmi-1 (Cadherin EGF LAG seven-pass G-type receptor fmi-1)
- inx-7 (Innexin;Innexin-7)
- lad-2 (Ig-like domain-containing protein;Neuroglian)
- lgc-55 (Ligand-Gated ion Channel)
- madd-2 (E3 ubiquitin-protein ligase TRIM9)
- mec-1 (BPTI/Kunitz inhibitor domain-containing protein;CRE-MEC-1 protein;Papilin)
- mig-5 (Segment polarity protein dishevelled homolog mig-5)
- mpz-1 (PDZ domain-containing protein)
- nck-1 (NCK (Non-Catalytic region of tyrosine Kinase) adaptor protein family)
- npr-1 (Neuropeptide receptor npr-1)
- pkc-1 (Protein kinase C;Protein kinase C-like 1B)
- scc-1 (Sister chromatid cohesion protein 1)
- ser-2 (G-protein coupled receptors family 1 profile domain-containing protein;Tyramine receptor Ser-2)
- srab-12 (Serpentine Receptor, class AB (class A-like))
- tyra-3 (G-protein coupled receptors family 1 profile domain-containing protein)
- unc-17 (Vesicular acetylcholine transporter unc-17)
- unc-2 (Voltage-dependent calcium channel type A subunit alpha-1)
- unc-32 (V-type proton ATPase 116 kDa subunit a 1)
- unc-36 (Voltage-dependent calcium channel unc-36)
- unc-47 (Vesicular GABA transporter)
- unc-7 (Innexin;Innexin unc-7)
- unc-9 (Innexin;Innexin unc-9)
